Phenotype: somite 6
Species: Danio rerio
Database: ZFIN single-gene phenotypes, by affected structure or process
Description: Undifferentiated mesodermal component of early trunk segment 6 or metamere, derived from paraxial mesoderm; forms the myotome, sclerotome and perhaps dermatome.
Identifier: ZFA:0000982
Parent terms: is a somite
Aspect: zebrafish anatomy

Genes whose perturbation gives this phenotype (3):
- dlc (deltaC): (somite border amorphous) dlc<tm98/tm98> ZDB-PUB-120702-50
- supt6h (SPT6 homolog, histone chaperone and transcription elongation factor): (malformed) supt6h<sbu2/sbu2> ZDB-PUB-070629-6
- ttn.1 (titin, tandem duplicate 1): (myosin filament decreased length) ttn.1<xu071a/xu071a> ZDB-PUB-161113-4; (myosin filament decreased width) ttn.1<xu071a/xu071a> ZDB-PUB-161113-4; (Z disc decreased width) ttn.1<xu071a/xu071a> ZDB-PUB-161113-4; 1 more
